Organism: Mus musculus
Source: miEAA, GO Annotations indirect mature

microRNAs (24):
mmu-miR-134-5p, mmu-miR-129-2-3p, mmu-miR-182-5p, mmu-miR-129-1-3p, mmu-miR-3087-3p, mmu-miR-129-5p, mmu-miR-3089-5p, mmu-miR-1199-5p, mmu-miR-10a-3p, mmu-miR-138-5p, mmu-miR-3064-5p, mmu-miR-96-5p, mmu-miR-7b-5p, mmu-miR-31-5p, mmu-miR-3085-3p, mmu-miR-9-5p, mmu-miR-380-3p, mmu-miR-375-3p, mmu-miR-181a-5p, mmu-miR-340-5p, mmu-miR-27a-5p, mmu-miR-7a-5p, mmu-miR-1195, mmu-miR-124-3p

microRNA set: positive regulation of RNA polymerase II transcription preinitiation complex assembly (GO:0045899)
